chromosome
Saccharomyces cerevisiae, YeastEnrichr library Cellular Component AutoRIF

Set type: genes linked to the term through PubMed papers that mention both

Genes (222):
SIW14, VPS25, BUB3, MEH1, ARP4, CHD1, CDC73, MBF1, EXO1, ITC1, STE12, CBF1, SLK19, MSH2, URA3, RAD59, SLA2, TOP1, SPO13, SPP1, SPO11, DST1, TKL1, STU1, TOG1,
REB1, SET1, SMY2, PDS5, SPT16, GLC7, MEC1, IPL1, RPS3, CDC13, SPT15, GCN2, NOP56, PUB1, SIR3, POM34, REC8, SNF1, REX4, SPT2, TEL1, NQM1, ESP1, GCN5, TKL2,
RAD27, SRS2, CTT1, DOT1, DHR2, IRR1, MSS11, UBP8, POP6, MSH6, MCM1, CTP1, SEN1, KAR1, ARG82, MCM2, POB3, DHH1, RAD61, FOB1, CDC48, MCD1, EAP1, CDC6, SGO1,
TEF1, PIF1, MPS3, ULP2, TOP3, RTF1, GAL11, SUP45, STP22, FUN30, SWE1, TDP1, SPN1, CDC45, CDC55, MF(ALPHA)1, CDC34, SWD1, POR1, XYL2, ISW2, MSN4, YEN1, RPB3, SPC42,
ALA1, SLD2, CDC14, VPS36, RAD5, MIH1, RRM3, NSR1, GCN4, CBK1, HTB2, ULS1, HHO1, DYN1, POL4, MPS1, SMC4, SFI1, SGS1, SNQ2, IME2, DED1, UBI4, PDR18, RLI1,
HHF2, FMP10, MPS2, YKU70, ATG8, TAL1, NAM7, RAD53, DPB3, SAS2, NIF3, CIN8, SCC4, MFG1, SIR4, PEP8, PDS1, MED2, MRC1, CIN5, CSE4, SPT6, NAB3, TIF1, CHK1,
YRA1, LEO1, PGU1, KAR9, PGD1, CDC28, RAD6, TOF1, VAC8, TRM10, SPO16, CLB1, ASF1, SNF8, HTB1, NNR1, RAD51, CDC7, SIR2, UPC2, SMC3, RGD1, MSH4, DCP2, DBP3,
UBP10, SPC29, RAP1, ACT1, PSH1, YEF3, HHT1, XKS1, CDC5, LSM1, SWI6, ECO1, BUB1, DPB4, UBC4, SCP160, RAD52, MSH5, HTA2, RAD18, RAT1, VPS75, TIF2, DNA2, JHD2,
ESC1, DOM34, LYS9, NDT80, HTZ1, MEK1, BIK1, HHT2, SUP35, RIF1, CTR9, YDR365W-B, RFA1, HTA1, CAN1, MUS81, MSN2, DBF4, TEC1, PRS2, HHF1, HIR2
